Organism: Caenorhabditis elegans
Source: Gene Ontology annotations
Aspect: biological process
Evidence codes: IBA biological aspect of ancestor; IDA direct assay; IEA electronic annotation

Genes annotated directly (3):
- psr-1 (Bifunctional arginine demethylase and lysyl-hydroxylase psr-1;JmjC domain-containing protein): involved in, IBA
- ctns-1 (Cystinosin homolog): involved in, IDA PMID:18351800
- lis-1 (Lissencephaly-1 homolog): involved in, IEA

Further genes annotated to more specific terms (31):
- crn-3 (Exosome complex component 10 homolog)
- ced-8 (Cell death abnormality protein 8)
- snx-6 (PX domain-containing protein;Sorting nexin/Vps5-like C-terminal domain-containing protein)
- mom-5 (Protein mom-5)
- cmd-1 (Calmodulin;EF-hand domain-containing protein)
- apr-1 (Adenomatous polyposis coli protein;Adenomatous polyposis coli protein-related protein 1)
- ced-2 (Cell death abnormality protein 2;SH3 domain-containing protein)
- gsk-3 (Glycogen synthase kinase-3)
- ced-12 (Cell death abnormality protein 12)
- crn-2 (Deoxyribonuclease TATDN1)
- cpl-1 (Cathepsin L-like)
- vps-34 (Phosphatidylinositol 3-kinase catalytic subunit type 3)
- ced-1 (Cell death abnormality protein 1)
- ccz-1 (Vacuolar fusion protein CCZ1 homolog)
- mig-2 (Ras-related C3 botulinum toxin substrate 1;Signal recognition particle protein)
- ced-6 (Cell death protein 6)
- ttr-52 (Transthyretin-like protein 52)
- rab-5 (small monomeric GTPase)
- ced-10 (Ras-related protein ced-10)
- rab-14 (Ras-related protein Rab-14)
- klf-1 (Kruppel-like factor 1)
- piki-1 (Phosphatidylinositol 3-kinase piki-1)
- dyn-1 (Dynamin)
- lst-4 (PX domain-containing protein;Sorting nexin lst-4)
- atg-18 (Autophagy-related protein 18)
- rab-7 (Ras-related protein Rab-7a)
- vps-18 (Vacuolar protein sorting-associated protein 18 homolog)
- bec-1 (Beclin homolog)
- sand-1 (Vacuolar fusion protein MON1 homolog)
- unc-51 (Serine/threonine-protein kinase unc-51)
- snx-1 (PX domain-containing protein)

GO term: phagocytosis
A vesicle-mediated transport process that results in the engulfment of external particulate material by phagocytes and their delivery to the lysosome. The particles are initially contained within phagocytic vacuoles (phagosomes), which then fuse with primary lysosomes to effect digestion of the particles.
Identifier: GO:0006909
Parent terms: is a endocytosis
Child terms with annotated genes: phagolysosome assembly (8); phagocytosis, recognition (2); phagocytosis, engulfment (12); apoptotic cell clearance (33)
